lower basal lateral hypothalamic area
Mus musculus, Enrichr library Allen Brain Atlas

Set type: genes expressed above or below the brain average in a brain structure
Resource: http://www.brain-map.org/

Up-regulated or higher (301):
Sp1, Gpatch2, Ido2, Tnrc6a, Ghrhr, Chaf1a, Lgals3, Odf4, Nfil3, Shkbp1, Arhgap6, H2az2, Daxx, Scg2, Mbd6, Flywch2, Adgrg6, Trip4, Cby3, Stard6, Acrv1, Il17f, Ralb, Efcab5, Lin9,
Adamts1, Cxcl13, Scn7a, Krcc1, Gpr101, Nkain2, C19ORF47, Hemgn, Plcd1, Dnajc24, Gpn3, Gabrq, A1bg, Muc13, Epm2aip1, Adra2a, Tigd2, Tac1, Il7r, Rnf135, Bspry, Slc6a3, Lepr, Itm2a, D2hgdh,
Bcs1l, Akr1b10, Aff4, Cdk18, Atg7, Arl6, Tmc3, Loxl3, Adamtsl5, Pitx2, Gpc4, Pmch, Hmgcs2, Fgf20, ZNF205, Cdk20, Rbpms, Sypl2, Timp2, Donson, Ydjc, Slc9a6, Vps11, Slc7a5, C21ORF62,
Tgm5, Brd1, Rere, Pik3ip1, Asb9, Gpr62, Rab27a, Igf2, Gpr35, Megf8, Slc18a2, Arhgap36, Kin, Bex3, Slc30a5, Or6s1, Col6a6, C5ORF42, Pnck, Nkg7, Fam107b, Hdc, Phospho2, Enox2, Mybpc2,
Nupr1, Lair1, Lrch1, Nme3, Trim39, Art4, Slc25a15, Selp, Sema4a, Angptl1, Cinp, Dnajc16, Vsig8, Hacl1, Jarid2, Mlc1, Dcdc2a, Slc12a4, Avpr1a, Bsx, Fezf1, Gtf3c2, Eaf2, Fosl2, Nit2,
C3ar1, Rnase4, Rbm4, Isl2, Alkbh3, Msrb2, Lars2, Clcf1, Nup155, KIAA1024L, Edn3, Chrm5, Ebf3, C2ORF47, Pcdh17, Ldoc1, Shd, Alppl2, Cwc25, Gsta3, Ifit2, Wdr6, Tbxas1, Rpl35a, Alpi,
Pctp, Kif2c, Fbxl4, Spon2, Tmem168, Frg1, Fam53a, Cldn12, Cwc15, Fcrl5, Dclre1b, Mapkap1, C1ORF198, Hdac11, ZNF275, Zfp618, Rps28, Cd81, Tsc22d1, Nags, Mogat2, Use1, Entpd1, Fah, Capn9,
Tac2, Mycbpap, Rwdd2a, Aldh1l1, Tgfbr1, Slc5a11, Dusp19, Pi15, Cryba2, Fgf4, Hoxa10, Nmrk1, Kmt5c, Marco, Plpp5, C1ql4, Col2a1, Mesd, Mpo, Cmklr2, Pfdn5, Rbm27, Ccn1, Cartpt, Vat1,
Dcxr, Arl10, Kif17, Slc1a4, Tmprss11a, Mknk1, Mgp, Nr2e3, Cd200, Pafah2, Nup42, ZNF395, Tmem38b, Rbmx2, Fbln1, Il6ra, Hcrt, Clcc1, Glo1, Tent5a, Pla2g1b, Slc16a10, P2ry10, Zhx1, Wee2,
Itih3, Asb4, Tnfrsf17, Adcyap1, Hoxd9, Tkt, Nr1h3, Fbp2, Slc39a11, Dock6, UGT1A4, Wif1, Sgsm1, Fgf21, Zbtb5, Luc7l, Smad2, Slc1a6, Aqp7, Tfap2d, Crybg2, Cd1d1, Bex4, C9ORF40, Wfdc5,
Dcn, Pax9, Nhlh2, Smurf1, Acss1, Anxa13, C19ORF53, Crlf2, Rax, Pigl, Gpx3, Bpifb1, Adm, Mttp, Fkbp6, Cd300e, C1ORF146, Fgf3, Hpx, Slc25a38, Pkp3, Rbm44, Pcbd1, Ccdc82, Nubpl,
Catsperg2, Zfr, Hoxb6, ZNF658, Calcr, Ripk3, Magel2, Adamts2, Hoxb13, Cdh3, Adrb2, Sh3kbp1, Dmbt1, Smpd2, Krt34, Aaas, Usp50, Fam89b, Xpc, Phlda1, Gabrp, Marcksl1, Mepce, Armc3, Uck2,
Nenf

Down-regulated or lower (300):
Laptm4b, Kif1c, C4ORF22, Gpbar1, Adamts10, Kdm4d, Marchf3, Scfd1, Fbxo42, Tab1, Vps13a, Ly9, Exoc5, Gpr87, Ppm1h, Arl13a, Ncapd3, Gpkow, Musk, Mrps24, Grpel2, Lpar3, Zfp128, Pdcd6, Prpf4,
Skp2, Zdhhc21, Lmnb1, Mfrp, Mob4, Isg20l2, Il17re, Mafb, Far2, H2aj, Klb, Hkdc1, Arl11, Pdcd2l, Ankrd12, Gsc, Dkk1, Slf1, L3mbtl3, Zic4, Krt75, Ngf, SLCO6A1, Mfap3l, Fpgt,
Bmpr1b, Barx1, Crebbp, Nploc4, Hps6, Pdcd5, Pno1, Snx31, Prkd2, Pcdhb11, Pnpla5, Notch4, Lsm14b, LOC100652824, Myf5, PTPN20B, Twist1, Taf3, Zfp513, Dpp8, Rp2, Sec24d, Rnf20, Pacsin3, Rwdd3,
Mettl1, Slc5a1, Polrmt, Srsf9, Abhd6, Fcamr, Eef1akmt2, Ubxn4, Mtpap, Mtg1, Plpbp, Abcc5, Bnip1, Ntn3, Gigyf2, Zfp341, C1ORF233, Agr3, Rtp1, Exoc8, Kcnab1, Nup210l, Aloxe3, Scnn1a, Ddx49,
Rad51c, Rint1, Slc71a2, Kpna2, Ybx2, A2ml1, Abraxas1, C16ORF46, Cklf, Cbx6, Krt35, Cep295, Efhc1, Fbxl9, Sctr, Hoxa7, Ift54, Mxd1, Mylpf, Zfp800, ZNF438, Psmd12, Cenpp, Mrpl34, Ly6g5c,
Krt12, Edem3, Nup188, Nol10, C16ORF59, Scyl3, Foxk1, Ppil3, Ccdc13, Nkap, Srsf4, Tpd52l1, Fbxl15, Wwp1, Pcdhgb7, Hoxc4, C9ORF117, Glcci1, Mecr, Sgsh, Fktn, Pate2, Atg12, Tubd1, Depdc1b,
Adcy1, Pigx, Tmem216, Ano7, Ccno, Tnfsf18, Arid5a, Btbd2, Grik4, Dars1, SIGLEC8, Zc3h12c, Zfp354c, CYP2C18, Gpr135, Dlgap3, Pudp, Fbxw7, Crisp1, E2f2, Dock3, C3ORF20, Rb1cc1, Hps1, Nt5m,
Ccna1, Prrg2, Kdm5c, Zbtb37, Pilrb1, C12ORF65, Zfp667, Neb, Klhl3, C12ORF60, Acox3, Pigm, Tchhl1, Upk1a, Mphosph10, Slc38a9, Ift46, Stk10, KIAA1377, Odf1, Unc50, Pigb, Sspo, Hdx, Cdk6,
Hes2, C3ORF18, Pex10, Plekhg6, Or51f2, Nop10, Tns4, C9ORF9, Tpcn1, Bap1, Hif1an, Jmjd1c, Scgb3a1, Mdfic, Gab3, Hps4, Umodl1, Mtrf1l, Cacybp, Prkaa1, Tmed5, Dixdc1, Lrriq1, Kcnk9, Trim37,
Zp3, Tcf12, Kif9, Higd1c, Ticam2, Farp1, KIAA2018, Camk1d, Hoxc12, Krt79, Naa30, Pds5a, Pcgf3, Kctd17, Ppargc1b, Pcdha6, Dstyk, Gpr151, Prkd1, Marchf9, Plpp7, Lif, Mlx, Tmem220, Trim10,
Klf12, Pcdhb6, Foxi3, Spred2, Dpp3, Zdhhc3, Ptrh1, Fam91a1, E2f8, Nfam1, Trim33, Krt82, Trim11, Supv3l1, Pdzrn3, Klf13, Kcnmb1, Ufm1, Gtsf1l, Tnnt2, Or13j1, Polh, Meis2, Brsk2, Zfp367,
Crybg3, Shox2, Tdp2, Ibsp, Fam169a, Zfp804a, Brdt, Tmem8b, Rmi1, Slc10a7, Tsen54, Trim8, Abo, Ctnna2, Map2k2, Prps2, Prpsap1, Hgs, Pdcd10, Gfod1, Tnrc18, Gins2, Trpv2, Zfp62, Vrk1
